GO term: core-binding factor complex
Species: Xenopus tropicalis
Database: Gene Ontology annotations
Description: A heterodimeric transcription factor complex that contains an alpha subunit (Runx1, Runx2 or Runx3 in human) that binds DNA and a non-DNA-binding beta subunit (CBFbeta), and binds to a consensus sequence 5'-YGYGGTY-3' found in several enhancers and promoters; the beta subunit enhances the DNA binding of the alpha subunit.
Identifier: GO:0016513
Synonyms: CBF complex
Parent terms: is a RNA polymerase II transcription regulator complex
Aspect: cellular component
Evidence codes: IBA biological aspect of ancestor; IEA electronic annotation

Genes annotated directly (2):
- cbfb (core-binding factor subunit beta): part of, IBA
- runx1 (RUNX family transcription factor 1): part of, IEA
